# Siddiqi syndrome

Organism: Caenorhabditis elegans
Source: Alliance of Genome Resources disease annotations
Evidence codes: IEA electronic annotation

A lipid storage disease that is characterized by global developmental delay, early-onset progressive sensorineural hearing impairment, regression of motor skills, dystonia, poor overall growth, and low body mass index and that has material basis in homozygous or compound heterozygous mutation in the FITM2 gene on chromosome 20q13.

Associated genes (1):
- fitm-2 (Acyl-coenzyme A diphosphatase FITM2): implicated via orthology, IEA based on FITM2 (Hsa), Fitm (Dme)

Identifier: DOID:0081273
Synonyms: deafness, dystonia, developmental delay, and poor growth; FITM2-RELATED CONDITION; SIDDIS
Parent terms: is a dystonia; is a Growth Disorders; is a Developmental Disabilities; is a Deafness; is a lipid storage disease
